Organism: Rattus norvegicus
Source: Gene Ontology annotations
Aspect: biological process
Evidence codes: IMP mutant phenotype; ISO sequence orthology

Genes annotated directly (3):
- Oxtr (oxytocin receptor): involved in, ISO
- Fuom (fucose mutarotase): acts upstream of or within, ISO
- Pgr (progesterone receptor): involved in, IMP PMID:19094083

Further genes annotated to more specific terms (11):
Avpr1a, Oxt, Xndc1n, Ncoa2, Thrb, Avp, Drd5, Ncoa1, Thra, Ppp1r1b, Trpc2

GO term: female mating behavior
The specific behavior of a female organism that is associated with reproduction.
Identifier: GO:0060180
Parent terms: is a mating behavior
Child terms with annotated genes: female courtship behavior (4); regulation of female receptivity (9)
